GO term: L-cysteine transmembrane transporter activity
Species: Rattus norvegicus
Database: Gene Ontology annotations
Description: Enables the transfer of L-cysteine from one side of a membrane to the other.
Identifier: GO:0033229
Parent terms: is a sulfur amino acid transmembrane transporter activity; is a neutral L-amino acid transmembrane transporter activity; is a L-amino acid transmembrane transporter activity
Aspect: molecular function
Evidence codes: IBA biological aspect of ancestor; IEA electronic annotation; ISO sequence orthology; ISS sequence or structural similarity

Genes annotated directly (3):
- Slc1a2 (solute carrier family 1 member 2): enables, ISO
- Slc1a1 (solute carrier family 1 member 1): enables, ISS; IBA; ISO
- Mfsd12 (major facilitator superfamily domain containing 12): enables, IBA; IEA; ISO
